condensed nuclear chromosome
Homo sapiens, Harmonizome dataset GO Cellular Component Annotations 2015

A highly compacted molecule of DNA and associated proteins resulting in a cytologically distinct structure that remains in the nucleus. (Gene Ontology, GO_0000794)

Link: http://amigo.geneontology.org/amigo/term/GO:0000794
Set type: cellular component

Genes (26):
ADD3, BRCA1, BRD4, CDX2, CHEK1, CHMP1A, DMC1, H1-6, H2AX, HORMAD1, KIFAP3, LRPPRC, NEK2, NIFK, NOL6, P3H4, RAD51, RCC1, RGS12, RRS1, SMC1A, SUN2, SUV39H1, TOPBP1, TTN,
TUBG1
